Organism: Rattus norvegicus
Source: miEAA, GO Annotations indirect mature

microRNAs (3):
- rno-miR-30a-5p
- rno-miR-152-3p
- rno-miR-17-5p

microRNA set: autophagosome (GO:0005776)
